# positive regulation of tumor necrosis factor-mediated signaling pathway (GO:1903265)

Organism: Homo sapiens
Source: miEAA, GO Annotations indirect mature

microRNAs (228):
hsa-let-7b-5p hsa-let-7d-5p hsa-miR-106b-5p hsa-miR-10a-5p hsa-miR-10b-5p hsa-miR-122-5p hsa-miR-1226-3p hsa-miR-1229-3p hsa-miR-1236-3p hsa-miR-1250-3p hsa-miR-125b-5p hsa-miR-1276 hsa-miR-129-5p hsa-miR-1292-5p hsa-miR-1296-5p hsa-miR-1297 hsa-miR-1303 hsa-miR-130a-5p hsa-miR-130b-5p hsa-miR-132-3p hsa-miR-1323 hsa-miR-142-3p hsa-miR-145-5p hsa-miR-146a-5p hsa-miR-146b-5p
hsa-miR-149-5p hsa-miR-152-3p hsa-miR-155-3p hsa-miR-15a-5p hsa-miR-15b-5p hsa-miR-16-5p hsa-miR-181a-5p hsa-miR-181b-5p hsa-miR-181c-5p hsa-miR-181d-5p hsa-miR-183-5p hsa-miR-186-5p hsa-miR-18a-3p hsa-miR-190a-3p hsa-miR-192-5p hsa-miR-193b-3p hsa-miR-193b-5p hsa-miR-195-5p hsa-miR-197-3p hsa-miR-19a-3p hsa-miR-19b-3p hsa-miR-202-5p hsa-miR-212-3p hsa-miR-215-5p hsa-miR-218-5p
hsa-miR-22-3p hsa-miR-221-3p hsa-miR-223-5p hsa-miR-23a-3p hsa-miR-23b-3p hsa-miR-23c hsa-miR-24-3p hsa-miR-25-3p hsa-miR-26a-5p hsa-miR-26b-5p hsa-miR-296-3p hsa-miR-302a-3p hsa-miR-302b-3p hsa-miR-302c-3p hsa-miR-302d-3p hsa-miR-302e hsa-miR-3064-5p hsa-miR-30d-5p hsa-miR-3127-3p hsa-miR-3127-5p hsa-miR-3160-3p hsa-miR-3163 hsa-miR-3187-3p hsa-miR-324-3p hsa-miR-324-5p
hsa-miR-326 hsa-miR-328-3p hsa-miR-330-5p hsa-miR-331-3p hsa-miR-335-5p hsa-miR-337-3p hsa-miR-337-5p hsa-miR-338-3p hsa-miR-339-5p hsa-miR-340-5p hsa-miR-34a-5p hsa-miR-34c-5p hsa-miR-361-5p hsa-miR-3613-3p hsa-miR-3652 hsa-miR-3662 hsa-miR-3674 hsa-miR-3679-3p hsa-miR-3691-3p hsa-miR-372-3p hsa-miR-373-3p hsa-miR-374a-3p hsa-miR-378a-3p hsa-miR-378a-5p hsa-miR-379-3p
hsa-miR-380-3p hsa-miR-3918 hsa-miR-3924 hsa-miR-411-3p hsa-miR-412-3p hsa-miR-423-3p hsa-miR-424-5p hsa-miR-425-3p hsa-miR-4255 hsa-miR-4262 hsa-miR-4284 hsa-miR-4424 hsa-miR-4430 hsa-miR-4435 hsa-miR-4446-3p hsa-miR-4446-5p hsa-miR-4465 hsa-miR-4485-3p hsa-miR-4495 hsa-miR-4496 hsa-miR-449a hsa-miR-449b-5p hsa-miR-4505 hsa-miR-455-3p hsa-miR-4656
hsa-miR-4667-3p hsa-miR-4670-3p hsa-miR-4680-3p hsa-miR-4682 hsa-miR-4700-3p hsa-miR-4701-5p hsa-miR-4709-5p hsa-miR-4712-3p hsa-miR-4729 hsa-miR-4755-3p hsa-miR-483-5p hsa-miR-484 hsa-miR-495-3p hsa-miR-496 hsa-miR-497-5p hsa-miR-500a-5p hsa-miR-505-3p hsa-miR-512-3p hsa-miR-515-5p hsa-miR-5195-3p hsa-miR-519d-5p hsa-miR-519e-5p hsa-miR-520a-3p hsa-miR-520b-3p hsa-miR-520c-3p
hsa-miR-520d-3p hsa-miR-520d-5p hsa-miR-520e-3p hsa-miR-524-5p hsa-miR-532-5p hsa-miR-545-3p hsa-miR-548ac hsa-miR-548ae-3p hsa-miR-548ah-3p hsa-miR-548aj-3p hsa-miR-548am-3p hsa-miR-548aq-3p hsa-miR-548au-3p hsa-miR-548bb-3p hsa-miR-548d-3p hsa-miR-548h-3p hsa-miR-548j-3p hsa-miR-548o-3p hsa-miR-548p hsa-miR-548s hsa-miR-548x-3p hsa-miR-548z hsa-miR-5580-5p hsa-miR-5588-3p hsa-miR-5680
hsa-miR-5688 hsa-miR-5695 hsa-miR-5696 hsa-miR-5697 hsa-miR-570-3p hsa-miR-5787 hsa-miR-579-3p hsa-miR-588 hsa-miR-595 hsa-miR-600 hsa-miR-6073 hsa-miR-615-3p hsa-miR-627-5p hsa-miR-649 hsa-miR-6499-3p hsa-miR-6504-5p hsa-miR-6507-3p hsa-miR-6515-3p hsa-miR-652-3p hsa-miR-660-5p hsa-miR-664a-3p hsa-miR-664b-3p hsa-miR-6722-5p hsa-miR-6731-3p hsa-miR-6735-3p
hsa-miR-6750-5p hsa-miR-6754-3p hsa-miR-6756-3p hsa-miR-6759-3p hsa-miR-6788-3p hsa-miR-6815-5p hsa-miR-6819-3p hsa-miR-6822-5p hsa-miR-6826-3p hsa-miR-6837-3p hsa-miR-6838-5p hsa-miR-6842-3p hsa-miR-6849-3p hsa-miR-6865-5p hsa-miR-6877-3p hsa-miR-6882-5p hsa-miR-6885-3p hsa-miR-7-1-3p hsa-miR-7-2-3p hsa-miR-7151-3p hsa-miR-744-5p hsa-miR-7977 hsa-miR-8081 hsa-miR-877-3p hsa-miR-92a-3p
hsa-miR-92b-3p hsa-miR-937-5p hsa-miR-940
